# CCCUGUG

Organism: Homo sapiens
Source: miEAA, miRBase Seed family mature

microRNAs (1):
- hsa-miR-146b-3p
